# smoothened binding

Organism: Gallus gallus
Source: Gene Ontology annotations
Aspect: molecular function
Evidence codes: IBA biological aspect of ancestor; IEA electronic annotation

Binding to a smoothened (smo) protein, which interacts with patched to transmit hedgehog signals.

Genes annotated directly (3):
- PTCH1 (patched 1): enables, IBA; IEA
- PTCH2 (patched 2): enables, IBA; IEA
- TMED2 (transmembrane p24 trafficking protein 2): enables, IEA

Identifier: GO:0005119
Synonyms: smo binding
Parent terms: is a G protein-coupled receptor binding
